# methylmalonate-semialdehyde dehydrogenase (acylating, NAD+) activity

Organism: Rattus norvegicus
Source: Gene Ontology annotations
Aspect: molecular function
Evidence codes: IBA biological aspect of ancestor; IDA direct assay; IEA electronic annotation; ISO sequence orthology; NAS non-traceable author statement

Catalysis of the reaction: 2-methyl-3-oxopropanoate + CoA + NAD+ = propanoyl-CoA + hydrogencarbonate + NADH + H+. Can also use malonate (3-oxopropanoate) as a substrate. The reaction occurs in two steps with the decarboxylation process preceding CoA-binding. Bicarbonate rather than CO2 is released as a final product.

Genes annotated directly (1):
- Aldh6a1 (aldehyde dehydrogenase 6 family, member A1): enables, NAS PMID:1527093; IDA PMID:2768248; IEA; IBA; 1 more

Identifier: GO:0004491
Parent terms: is a oxidoreductase activity, acting on the aldehyde or oxo group of donors, NAD or NADP as acceptor
